Rabin-Pappas syndrome
Rattus norvegicus, Rat Genome Database disease ontology annotations

This disease is a multisystemic disorder characterized by severely impaired global development apparent from infancy, feeding difficulties with failure to thrive, small head circumference, and dysmorphic facial features. Affected individuals have impaired intellectual development and hypotonia; they do not achieve walking or meaningful speech.

Identifier: DOID:9009270
Synonyms: RAPAS
Parent terms: is a Multiple Abnormalities
Evidence codes: ISO sequence orthology

Genes annotated directly (1):
- Setd2 (SET domain containing 2, histone lysine methyltransferase): ISO from OMIM; ISO from ClinVar PMID:25741868
